Organism: Homo sapiens
Source: ChEA3 tissue library, urinary
Content: genes co-expressed with the factor in samples of this tissue

Co-expressed genes (300):
IL16, ITGAL, ITK, JAK3, CLEC2D, PTPN7, IL10RA, IKZF1, RCSD1, SLA, P2RY8, GRAP2, JAML, PIK3R5, CD5, WDFY4, PTPRC, SELPLG, FCMR, CD53, IL7R, ERN1, IL2RB, ARHGAP9, PSTPIP1,
IL2RG, THEMIS2, IKZF3, LCP2, NFATC2, SEMA4D, WIPF1, GAB3, LAPTM5, RASSF5, CYTIP, RASAL3, BIN2, CIITA, SAMD3, RHOH, PARVG, TMIGD2, SLA2, KIF21B, ADGRE2, SELL, ZAP70, AOAH, CD96,
VAV1, SSH2, TNFRSF1B, TCF7, PRF1, MYO1G, LAX1, CD28, PIK3CG, ACAP1, CCR7, TRBV5-1, HVCN1, CD38, FGD2, GPR183, CTSS, KLRB1, TRANK1, MEI1, NCKAP1L, GZMB, ICOS, TRBV20-1, ITGAX,
TMC8, TESPA1, TRBV6-5, MYO1F, LYST, TRBC1, CD84, TENT5C, KLHL6, RUNX3, CD247, EVI2B, CORO1A, TRAT1, GAPT, RUBCNL, IRF4, RP11-188C12.2, STK10, SH2D1A, CCDC88B, TMEM71, CSF2RB, TRGV9, CD2,
GPR171, CXCR6, TRAF3IP3, CXCR4, GNLY, NLRC5, ARSG, PRKCH, LAIR1, P2RY10, SATB1, S1PR4, TRAV9-2, CTSW, KLRK1, ZNF831, FGR, DOCK8, BTK, ARHGAP25, DOCK10, NFAM1, ALOX5AP, ETS1, CYLD,
FMNL1, SNX20, GPR141, GPR18, RUBCN, NKG7, PAG1, IL21R, TRAV12-3, SYNE3, PDE4B, PTPN22, SEPTIN1, STK4, ELMO1, PLXNC1, CARD8, ARHGAP30, FCRL3, TRBV25-1, ADGRE4P, CPA3, CLEC17A, MARF1, ARHGEF6,
CD3E, TRBV6-1, ITGAM, SYNRG, PRDM2, CFP, SERPINB9, MPEG1, TIGIT, GIT2, FCER1G, HIVEP1, ENTPD1, ATP2A3, TRBV7-9, CXorf65, TRBV24-1, SLAMF6, MTND5P14, KIR2DL4, PTPRCAP, APOBEC3G, BACH2, TRBV28, TNFSF8,
LGALS12, OR51R1P, MAP4K1, LCP1, THEMIS, PDSS1P1, RASSF2, IPCEF1, AKAP13, CDC42SE2, IGKV1-17, GBP4, CARINH, SDS, TBC1D10C, TRAJ21, TRAV4, HCLS1, KCNA3, TNFAIP3, CTD-2017C7.3, SH2D2A, LCK, CD79A, C5AR1,
ATXN7, KLRG1, SCML4, CD3G, LY9, MTCO1P11, CD4, RPS16P5, GPR65, CNOT6L, PTPRE, GAS7, FNBP1, RASGRP4, IL10, CD300A, ARHGAP15, CST7, CFLAR, IGKV1-6, C11orf21, IRF8, DUSP18, IL2RA, STK17B,
RP11-163O19.16, CD300LF, SYTL3, RP5-1042K10.12, TSPAN32, NLRC3, PPM1M, PIK3CD, DENND3, TAGAP, WAS, CD69, RP11-667K14.8, DNHD1, IGHV6-1, TRAJ2, IGKV3-20, KLRD1, TRBV5-4, MOB3A, SRGN, SDCBPP1, CD3D, TRGV10, RIPOR2,
RP11-571F15.2, CBL, CYTH1, TRAF5, RNF125, CCL5, SLAMF1, TEP1, HLA-DPA1, PLEKHA2, ZC3H12D, CCDC69, LILRB4, CCR5, CCR4, GPR132, NCR3, SLFN5, GZMH, AC092580.2, ABCA1, C16orf54, PHF12, PREX1, RNASE6,
SLFN12L, CLEC10A, CTD-2370N5.3, MS4A6A, TRAJ36, ANKRD44, FYB1, CD8A, NIBAN3, RP11-155N3.4, SP100, CASP10, EVI2A, TAFA2, NFKB1, LILRB2, IGHV3-63, LRRC18, TRAV22, TIMM9P1, SASH3, TRAJ20, GBP5, U51561.1, RP11-3K24.3

Transcription factor: AKNA (AT-hook transcription factor)
